CDX2 20551321 ChIP-Seq CACO-2 Human
Homo sapiens, Enrichr library ChEA 2022

Study: PMID:20551321
Set type: target genes near binding peaks of a transcription factor in ChIP experiments
Resource: https://maayanlab.cloud/chea3/

Genes (360):
AASDHPPT, ABCC3, ABHD11, ABR, ACOXL, ACTG1, ACTN4, ACTR3, ACVR1B, ADAMTS14, ADORA2B, ALG10, AMACR, ANK1, AP1B1, APOA4, ARHGAP17, ARHGEF10L, ARHGEF12, ARHGEF18, ARID1A, ARID2, ARID3A, ARPC2, ASCC1,
ATE1, ATIC, ATP11B, ATP8B1, ATP9A, AUH, AXIN2, BAIAP2, BCAS1, BCL11B, BCL2L1, BCL2L11, BCL9L, BFAR, BID, BIN1, BLCAP, BOLA2, BRD2, BUB3, CA4, CACNA1G, CALM2, CARD10, CCND1,
CCNL1, CD58, CD9, CDH4, CDK5RAP1, CDK5RAP3, CDX1, CDX2, CEACAM5, CEACAM6, CEBPA, CES1, CFC1, CGNL1, CHST3, CITED2, CLDN4, CMIP, CNNM4, COBL, COL13A1, COL5A2, COPS2, COPS7A, COPS7B,
COQ2, CTSB, CXXC5, CYP2A7, DDIT4, DDX47, DHRS3, DHX35, DLC1, DLG5, DLGAP1, DNM1L, DOCK9, DPP4, DPYSL3, DRC8, DSCAML1, DUSP6, EDN1, EEA1, EFEMP1, EGFR, ELF3, EMX2, ENC1,
EPB41L4B, EPS8, ERCC5, ETS1, EVPL, EXOSC5, FBXO3, FGF3, FGFR3, FGFR4, FGL1, FOXA2, FOXP1, FZD5, GABRB2, GADD45A, GARNL3, GATA5, GATA6, GGH, GIP, GLS, GMEB2, GPA33, GPR39,
GPR84, GPRC5A, GRAP, GRIK4, GSTP1, HAAO, HAND1, HECW2, HES1, HINT1, HK1, HKDC1, HNF4A, HOXA3, HOXA4, HOXA5, HOXB4, HOXB5, HOXB6, HOXB9, HOXC11, HOXC4, HOXC5, HOXC6, HOXC8,
HS1BP3, ID1, IDH1, IER5, IGSF3, IL6R, IL6ST, IRF2BP2, IRF8, JUN, KAZALD1, KCNIP2, KCNMA1, KLF14, KLF4, KRT19, KRT8, LAPTM4A, LBR, LEMD3, LETM1, LGALS3BP, LGALS8, LIMS3, LRP5,
LRP6, LRRC37A, MALL, MAN1C1, MANSC1, MC2R, MED9, MEP1A, MGAM, MGAT4A, MLF2, MN1, MOGAT2, MRPL23, MRPL3, MRPL48, MSI2, MUC13, MUC2, MYC, MYCN, MYEOV, MYO1B, MYT1, NAB1,
NAT8, NAV2, NCAM2, NEDD9, NFATC2, NFE2L2, NMNAT2, NOTCH2, NR2F2, NR3C1, NR6A1, NSMCE1, NSUN3, NTF3, NUAK2, OPCML, OR4N4, P2RY2, PAK1, PARP11, PCK1, PDE4DIP, PDE6A, PDE9A, PDZK1,
PEX3, PHACTR1, PHACTR2, PHYHIPL, PIGR, PIK3R1, PIM1, PITX1, PKIG, PKP2, PLA2G4F, PLB1, PLCG1, PLD5, PLEKHB1, PNPT1, POFUT1, POU2AF1, PPARGC1B, PPP1R14C, PRDM16, PRDX6, PRODH, PTK2B, PTP4A1,
PTPN1, PTPN18, PTPRN2, R3HDML, RAB30, RALB, RAPH1, RBBP8, RBL1, RBM34, RGS7, RHOU, RHPN2, RIN2, RIN3, RND1, RNF32, RNF7, ROPN1L, RPLP1, RPS26, RPS29, RTN4R, SALL4, SAR1B,
SATB2, SCARB1, SCGB1C1, SDC4, SHH, SIPA1L3, SLAMF9, SLC12A2, SLC25A16, SLC25A36, SLC32A1, SLC35E3, SLC39A11, SLC43A2, SLIT2, SMAD3, SMNDC1, SMYD3, SNAP23, SNX11, SOX4, SP2, SPAG9, SPARC, SPEN,
SPINT1, SPON1, SPRY1, SPRY2, SPTBN1, SRC, SRI, SRP9, ST14, STAG1, SUCNR1, SULT2B1, TAAR9, TAC4, TBC1D16, TBL1XR1, TCERG1, TCF12, TCF20, TERT, TFF2, TGM2, TH, THAP1, TJP1,
TLX1, TMC7, TMCC1, TMEM37, TMEM41A, TMEM60, TMPRSS4, TNFAIP3, TOB1, TOMM7, TPTE, TRIM2, TRIO, TTBK1, TTC1, UBIAD1, UBR2, UNC5B, UPK3A, USP12, USP3, UST, VAV2, VDAC1, VWF,
WWOX, YAP1, ZFP36L2, ZFP64, ZKSCAN1, ZNF226, ZNF25, ZNF608, ZNF703, ZSWIM2
